Organism: Homo sapiens
Source: Gene Ontology annotations
Aspect: biological process
Evidence codes: IEA electronic annotation

Genes annotated directly (2):
- PITX3 (paired like homeodomain 3): involved in, IEA
- RAP1GAP (RAP1 GTPase activating protein): involved in, IEA

GO term: cellular response to glial cell derived neurotrophic factor
Any process that results in a change in state or activity of a cell (in terms of movement, secretion, enzyme production, gene expression, etc.) as a result of a glial cell derived neurotrophic factor stimulus.
Identifier: GO:1990792
Synonyms: cellular response to astrocyte-derived trophic factor; cellular response to ATF; cellular response to GDNF
Parent terms: is a cellular response to growth factor stimulus; is a response to glial cell derived neurotrophic factor
